Enterocyte, Intestinal crypt
Mus musculus, CellMarker 2.0

Cell Ontology: CL:0000584
Papers: Single-cell messenger RNA sequencing reveals rare intestinal cell types. Nature 2015 (PMID 26287467) | Deterministic scRNA-seq captures variation in  intestinal crypt and organoid composition. Nature methods 2022 (PMID 35165449)
Tissue: Intestinal crypt
Condition: normal

Marker genes (15):
- Reg4 (regenerating islet-derived family, member 4): single-cell sequencing (PMID 26287467)
- Aldob (aldolase B, fructose-bisphosphate): single-cell sequencing (PMID 26287467)
- Reg1 (regenerating islet-derived 1): single-cell sequencing (PMID 26287467)
- Fth1 (ferritin heavy polypeptide 1): single-cell sequencing (PMID 26287467)
- Gsta1 (glutathione S-transferase, alpha 1 (Ya)): single-cell sequencing (PMID 26287467)
- Fabp2 (fatty acid binding protein 2, intestinal): single-cell sequencing (PMID 26287467)
- Apoa1 (apolipoprotein A-I): single-cell sequencing (PMID 26287467)
- Gapdh (glyceraldehyde-3-phosphate dehydrogenase): single-cell sequencing (PMID 26287467)
- Adh1 (alcohol dehydrogenase 1 (class I)): single-cell sequencing (PMID 26287467)
- Prap1 (proline-rich acidic protein 1): single-cell sequencing (PMID 26287467)
- Apoc3 (apolipoprotein C-III): single-cell sequencing (PMID 26287467)
- Rps2 (ribosomal protein S2): single-cell sequencing (PMID 26287467)
- Chgb (chromogranin B): single-cell sequencing (PMID 26287467)
- Apoa4 (apolipoprotein A-IV): single-cell sequencing (PMID 26287467)
- Fabp1 (fatty acid binding protein 1, liver): experiment (PMID 35165449)
